Organism: Homo sapiens
Source: miEAA, MNDR precursor

microRNAs (544):
hsa-mir-513c, hsa-mir-487a, hsa-mir-592, hsa-mir-635, hsa-mir-185, hsa-mir-208a, hsa-mir-378i, hsa-mir-373, hsa-mir-518a-2, hsa-mir-124-2, hsa-mir-196a-1, hsa-mir-524, hsa-mir-1915, hsa-mir-122, hsa-mir-520d, hsa-mir-1273c, hsa-mir-548c, hsa-mir-520b, hsa-mir-765, hsa-mir-186, hsa-mir-1-1, hsa-mir-302f, hsa-mir-532, hsa-mir-885, hsa-mir-425,
hsa-mir-637, hsa-mir-187, hsa-mir-142, hsa-mir-95, hsa-mir-9-1, hsa-mir-1231, hsa-mir-2110, hsa-mir-18a, hsa-mir-106b, hsa-mir-208b, hsa-mir-101-1, hsa-mir-769, hsa-mir-509-3, hsa-mir-125a, hsa-mir-2861, hsa-mir-1469, hsa-mir-619, hsa-mir-520f, hsa-mir-3179-2, hsa-mir-655, hsa-mir-320b-1, hsa-mir-301a, hsa-mir-1302-4, hsa-mir-196a-2, hsa-mir-571,
hsa-mir-504, hsa-mir-18b, hsa-mir-518a-1, hsa-mir-329-2, hsa-mir-24-1, hsa-let-7g, hsa-mir-92a-1, hsa-mir-98, hsa-mir-26a-1, hsa-mir-1302-8, hsa-mir-760, hsa-mir-135a-2, hsa-mir-199b, hsa-mir-584, hsa-mir-485, hsa-mir-130a, hsa-mir-195, hsa-let-7c, hsa-mir-153-2, hsa-mir-1302-6, hsa-mir-1233-2, hsa-mir-1266, hsa-let-7a-3, hsa-mir-622, hsa-mir-297,
hsa-mir-1285-2, hsa-mir-935, hsa-mir-525, hsa-mir-550a-3, hsa-mir-3186, hsa-mir-134, hsa-mir-507, hsa-mir-1302-5, hsa-mir-658, hsa-mir-551a, hsa-mir-519b, hsa-mir-192, hsa-mir-627, hsa-mir-135b, hsa-mir-181a-1, hsa-mir-941-3, hsa-mir-1301, hsa-mir-873, hsa-mir-205, hsa-mir-29b-1, hsa-mir-493, hsa-mir-600, hsa-mir-147a, hsa-mir-630, hsa-mir-1233-1,
hsa-mir-103a-2, hsa-mir-181c, hsa-mir-519c, hsa-mir-190a, hsa-mir-514a-2, hsa-mir-151a, hsa-mir-346, hsa-mir-16-1, hsa-mir-139, hsa-mir-621, hsa-mir-324, hsa-mir-124-3, hsa-mir-339, hsa-mir-499a, hsa-mir-20b, hsa-mir-365a, hsa-mir-1302-1, hsa-mir-582, hsa-mir-128-2, hsa-mir-548a-2, hsa-mir-657, hsa-mir-1302-7, hsa-mir-328, hsa-mir-550a-1, hsa-mir-3163,
hsa-mir-24-2, hsa-mir-516b-2, hsa-mir-1260a, hsa-mir-1293, hsa-mir-92a-2, hsa-mir-217, hsa-mir-30c-2, hsa-let-7i, hsa-mir-299, hsa-let-7b, hsa-mir-511, hsa-mir-3130-2, hsa-mir-603, hsa-mir-144, hsa-mir-132, hsa-mir-216a, hsa-mir-31, hsa-mir-377, hsa-mir-506, hsa-mir-491, hsa-mir-550b-2, hsa-mir-337, hsa-mir-381, hsa-mir-371a, hsa-mir-1179,
hsa-mir-544a, hsa-mir-30b, hsa-mir-9-3, hsa-mir-4257, hsa-mir-561, hsa-mir-302a, hsa-mir-211, hsa-mir-1181, hsa-mir-300, hsa-mir-29a, hsa-mir-26b, hsa-mir-625, hsa-mir-1827, hsa-mir-372, hsa-mir-519a-2, hsa-mir-378f, hsa-mir-147b, hsa-mir-449b, hsa-mir-608, hsa-mir-542, hsa-mir-133b, hsa-mir-93, hsa-mir-498, hsa-mir-411, hsa-mir-200a,
hsa-mir-660, hsa-mir-7-1, hsa-mir-3130-1, hsa-mir-661, hsa-mir-500b, hsa-mir-181b-1, hsa-mir-34a, hsa-mir-508, hsa-mir-136, hsa-mir-378e, hsa-mir-526a-2, hsa-mir-99b, hsa-mir-502, hsa-mir-647, hsa-mir-212, hsa-mir-33a, hsa-mir-103b-1, hsa-mir-516a-1, hsa-mir-1275, hsa-mir-1297, hsa-mir-583, hsa-mir-614, hsa-mir-127, hsa-mir-323a, hsa-mir-22,
hsa-mir-200b, hsa-mir-640, hsa-mir-575, hsa-mir-598, hsa-mir-384, hsa-mir-520c, hsa-mir-103b-2, hsa-mir-711, hsa-mir-494, hsa-mir-9-2, hsa-mir-378d-2, hsa-mir-183, hsa-mir-149, hsa-mir-744, hsa-mir-610, hsa-mir-659, hsa-mir-1-2, hsa-mir-526b, hsa-mir-335, hsa-mir-567, hsa-mir-1290, hsa-mir-340, hsa-mir-378h, hsa-mir-663b, hsa-mir-361,
hsa-mir-1302-3, hsa-mir-329-1, hsa-mir-379, hsa-mir-190b, hsa-mir-484, hsa-mir-26a-2, hsa-mir-199a-1, hsa-mir-512-2, hsa-mir-16-2, hsa-mir-27b, hsa-mir-20a, hsa-mir-449c, hsa-mir-410, hsa-mir-521-1, hsa-mir-3179-3, hsa-mir-28, hsa-mir-193b, hsa-mir-194-1, hsa-mir-449a, hsa-mir-330, hsa-mir-365b, hsa-mir-199a-2, hsa-mir-323b, hsa-mir-302e, hsa-mir-302c,
hsa-mir-301b, hsa-mir-376a-1, hsa-mir-617, hsa-mir-602, hsa-let-7d, hsa-mir-92b, hsa-mir-124-1, hsa-mir-1236, hsa-mir-516b-1, hsa-mir-3179-1, hsa-mir-662, hsa-mir-514a-3, hsa-mir-218-2, hsa-mir-515-2, hsa-mir-150, hsa-mir-1228, hsa-mir-10b, hsa-mir-320b-2, hsa-mir-202, hsa-mir-409, hsa-mir-515-1, hsa-mir-520a, hsa-mir-520e, hsa-mir-1471, hsa-mir-1256,
hsa-mir-126, hsa-mir-374b, hsa-mir-513a-1, hsa-mir-378g, hsa-mir-146b, hsa-mir-548a-1, hsa-mir-1286, hsa-mir-616, hsa-mir-539, hsa-mir-574, hsa-mir-548d-1, hsa-mir-922, hsa-mir-708, hsa-mir-320a, hsa-mir-7-3, hsa-mir-146a, hsa-mir-509-1, hsa-mir-133a-1, hsa-mir-1296, hsa-mir-33b, hsa-mir-642a, hsa-mir-99a, hsa-mir-942, hsa-mir-15b, hsa-mir-519a-1,
hsa-mir-938, hsa-mir-30a, hsa-mir-143, hsa-mir-19a, hsa-mir-378d-1, hsa-mir-718, hsa-mir-1247, hsa-mir-369, hsa-mir-298, hsa-mir-338, hsa-mir-518b, hsa-mir-30d, hsa-mir-455, hsa-mir-3151, hsa-mir-378a, hsa-mir-641, hsa-mir-128-1, hsa-mir-590, hsa-mir-520g, hsa-mir-1224, hsa-mir-450b, hsa-mir-1245b, hsa-mir-503, hsa-mir-25, hsa-mir-593,
hsa-mir-7-2, hsa-mir-1245a, hsa-mir-632, hsa-mir-557, hsa-mir-129-1, hsa-mir-210, hsa-mir-29b-2, hsa-mir-550b-1, hsa-mir-548b, hsa-mir-1258, hsa-mir-1246, hsa-mir-501, hsa-mir-577, hsa-mir-518c, hsa-mir-513b, hsa-mir-1299, hsa-mir-107, hsa-mir-101-2, hsa-mir-378c, hsa-mir-451a, hsa-mir-424, hsa-mir-3148, hsa-mir-345, hsa-mir-181b-2, hsa-mir-432,
hsa-mir-382, hsa-mir-4306, hsa-mir-1207, hsa-mir-153-1, hsa-mir-1234, hsa-mir-320d-1, hsa-mir-941-4, hsa-mir-483, hsa-mir-221, hsa-mir-1271, hsa-mir-19b-2, hsa-mir-105-1, hsa-mir-197, hsa-mir-452, hsa-mir-152, hsa-mir-215, hsa-mir-451b, hsa-mir-519d, hsa-mir-320e, hsa-mir-222, hsa-mir-490, hsa-mir-325, hsa-mir-320c-2, hsa-mir-1180, hsa-mir-302b,
hsa-mir-526a-1, hsa-mir-375, hsa-mir-615, hsa-mir-182, hsa-mir-331, hsa-mir-3940, hsa-mir-767, hsa-mir-589, hsa-mir-106a, hsa-mir-522, hsa-mir-1323, hsa-mir-423, hsa-mir-544b, hsa-mir-10a, hsa-mir-1285-1, hsa-let-7a-2, hsa-mir-125b-2, hsa-mir-611, hsa-mir-140, hsa-mir-296, hsa-let-7f-2, hsa-mir-34c, hsa-mir-518f, hsa-mir-642b, hsa-mir-516a-2,
hsa-mir-181a-2, hsa-let-7f-1, hsa-mir-148b, hsa-mir-204, hsa-mir-487b, hsa-mir-15a, hsa-mir-636, hsa-mir-30e, hsa-mir-130b, hsa-mir-32, hsa-mir-23b, hsa-mir-518e, hsa-mir-550a-2, hsa-mir-495, hsa-mir-548a-3, hsa-mir-527, hsa-mir-766, hsa-mir-513a-2, hsa-mir-650, hsa-mir-30c-1, hsa-mir-564, hsa-mir-429, hsa-mir-569, hsa-mir-193a, hsa-mir-27a,
hsa-mir-138-2, hsa-mir-302d, hsa-mir-188, hsa-mir-129-2, hsa-mir-376c, hsa-mir-514a-1, hsa-mir-218-1, hsa-mir-488, hsa-mir-671, hsa-mir-374a, hsa-mir-489, hsa-mir-552, hsa-mir-450a-2, hsa-mir-422a, hsa-mir-431, hsa-mir-500a, hsa-mir-517a, hsa-mir-512-1, hsa-mir-570, hsa-mir-133a-2, hsa-mir-1305, hsa-let-7a-1, hsa-mir-1303, hsa-mir-545, hsa-mir-510,
hsa-mir-17, hsa-mir-596, hsa-mir-194-2, hsa-mir-601, hsa-mir-595, hsa-mir-933, hsa-mir-629, hsa-mir-628, hsa-mir-200c, hsa-mir-3196, hsa-mir-141, hsa-mir-1909, hsa-mir-874, hsa-mir-523, hsa-mir-151b, hsa-mir-624, hsa-mir-612, hsa-mir-605, hsa-mir-34b, hsa-mir-648, hsa-mir-342, hsa-mir-548d-2, hsa-mir-2355, hsa-mir-383, hsa-mir-125b-1,
hsa-mir-216b, hsa-mir-148a, hsa-mir-198, hsa-mir-675, hsa-mir-654, hsa-mir-181d, hsa-mir-521-2, hsa-mir-1287, hsa-mir-1183, hsa-mir-492, hsa-mir-433, hsa-mir-362, hsa-mir-1227, hsa-mir-196b, hsa-mir-155, hsa-mir-29c, hsa-mir-591, hsa-mir-646, hsa-mir-520h, hsa-mir-638, hsa-mir-1202, hsa-mir-1322, hsa-mir-1229, hsa-mir-223, hsa-mir-599,
hsa-mir-652, hsa-mir-138-1, hsa-mir-517c, hsa-mir-214, hsa-mir-572, hsa-mir-497, hsa-mir-363, hsa-let-7e, hsa-mir-941-1, hsa-mir-448, hsa-mir-376a-2, hsa-mir-326, hsa-mir-633, hsa-mir-320c-1, hsa-mir-103a-1, hsa-mir-454, hsa-mir-519e, hsa-mir-944, hsa-mir-663a, hsa-mir-21, hsa-mir-509-2, hsa-mir-135a-1, hsa-mir-1249, hsa-mir-100, hsa-mir-320d-2,
hsa-mir-105-2, hsa-mir-668, hsa-mir-145, hsa-mir-370, hsa-mir-378b, hsa-mir-224, hsa-mir-505, hsa-mir-758, hsa-mir-96, hsa-mir-376b, hsa-mir-499b, hsa-mir-154, hsa-mir-1302-2, hsa-mir-421, hsa-mir-191, hsa-mir-367, hsa-mir-23a, hsa-mir-450a-1, hsa-mir-19b-1

microRNA set: Chondrodysplasia punctata
